Organism: Homo sapiens
Source: ChEA3 tissue library, hematopoietic
Content: genes co-expressed with the factor in samples of this tissue

Co-expressed genes (300):
RP4-560B9.6, CROCCP1, OR13C3, RPL12P50, ZBTB12, RP11-864J10.2, RP11-361A21.3, EIF4G1, NACC1, SREBF2, SEC61A1, S100G, TRIM3, AP1S1, NELFB, CLPTM1, NFE2L1, TRIM80P, AMDHD2, SCAF1, AP5Z1, RPS27P5, RBAK-RBAKDN, PRPF19, SLC39A7,
FASN, RP11-654E17.2, WDR5, KHSRP, SDF4, SCRIB, TRIM28, LMNB2, SLC7A1, PSMD3, U2AF2, PTBP1, EIF5A, CENPB, CALM3, CLSTN1, SENP3, ATAD3A, RBM42, TRAF7, LRRC59, GANAB, PODXL2, UPF1, CLUH,
PKM, ERF, TMEM250, NOP9, CHTF8, CHERP, SSRP1, PPP6R1, YKT6, SURF4, HDLBP, SLC35B2, CCAR2, RBAK, LMNB1, ARHGDIA, UBE2M, USP5, PRR12, AKT1, SLC52A2, TTLL12, MAZ, YWHAG, CD81,
ATP1A1, MTA2, ELOA2, CICP16, YBX1, SLC39A14, APH1A, CSK, PRRC2A, SUMO2P18, KCTD17, PCYT2, AP3D1, SF3A2, HDGF, SCD, HNRNPUL1, LRFN4, TELO2, NEURL4, CCDC106, ESRRA, RAVER1, ANAPC2, PPP1R9B,
PACSIN3, SH3BP5L, ACTN4, WDR82, CERS1, LSS, ZNF768, ISY1-RAB43, CARM1, FBXL19, ATP13A1, MTA1, BLTP2, DHCR24, HSFX1, GNB1, BOP1, TUBB, CFL1, UBTF, MRPL12, CNOT12, RASA4DP, GGN, H2AX,
CBX8, CPSF7, HNRNPUL2-BSCL2, MYC, EEF2, SSBP4, RP11-397D21.1, GPR45, SHC1, KPNB1, TMEM102, MEIS3P1, DNAJC5, PCNX3, NDST1, ICMT, DDB1, SCYL1, SEPTIN9, TOMM40, DCAF15, MGAT4B, TUB, P4HB, EIF4H,
SRSF1, FKBP4, EIF4A1, HNRNPUL2, HIRA, PES1, HNRNPM, SRRT, PSAT1, TMEM109, DGCR2, MRC2, LRP5, LPCAT1, C1DP2, ZSWIM3, SBF1, SLC25A10, HNRNPK, TMEM129, ZNF777, RRS1, UBE2D1, ATP2A2, RP11-73M18.2,
ILF3, KLF16, FAM194C, INTS1, ARMH2, CSNK1G2, METTL8P1, EIF3B, TYMS, RANGAP1, NMD3P2, DYNLL2, DAZAP1, MTSS2, WBP1LP2, LAMP1, RALY, GATAD2A, KIFC1, RER1, RAB35, RP11-147B8.4, CYC1, GSK3A, SNRNP70,
NSMF, OGDH, PHRF1, VCP, DVL1, VARS1, ISOC2, DDX54, CTU1, SLC1A5, HNRNPL, USP19, INO80B-WBP1, PFKL, IRAK1, FAM168B, HMGA1, DPP7, CEP131, CANT1, ASPNAT, BAG6, RPL28, DHCR7, NIBAN2,
SREBF1, SART1, CNOT3, PFN1, PSME3, SLC9A1, SMARCB1, SERBP1, C1GALT1, MSN, CDHR2, FADS2, ZNF598, C1QBP, HYOU1, RASA3, ELK1, ABHD17A, MCM2, CIC, GLIS2, SND1, TAOK2, RPS2, NOMO1,
RPP25, NDOR1, IPO4, FH, CCT4, TLN1, CALR, PLXNA1, STIP1, RAC3, GUCY2F, AP1B1, PRELID1, MYH9, IPO7, TTYH3, TSR3, IDH2, SNAPC2, MRM1, PREB, NOMO2, KDELR2, ATXN2L, HSF1,
HNRNPAB, TLR1, HRAS, HMGA1P8, ARFGAP1, ESYT1, PEA15, C11orf42, B3GALT6, TMEM259, INPP5J, CPTP, RAPGEF1, SH3PXD2B, RPL6, PLEC, PAQR4, ADAT3, MARVELD1, ABHD16B, B3GNT9, GAS6, CTC-281F24.5, VAV2, PGAM1

Transcription factor: TEF (TEF transcription factor, PAR bZIP family member)
